Organism: Homo sapiens
Source: ChEA3, ARCHS4 co-expression library
Content: the 300 genes whose expression follows the factor's most closely across public RNA-seq samples

Co-expressed genes (300):
BPI, DEFA1, CAMP, DEFA4, PGLYRP1, DEFA1B, DEFA3, CEACAM8, DEFA8P, PADI4, LALBA, BTN1A1, CSN2, CSN3, CSN1S1, CSN1S2AP, XDH, CHRDL2, RNASE3, RETN, S100A8, MMP8, RAB44, FCAR, CRISP3,
ITGAM, OLAH, HK3, DEFT1P, ADGRG3, ELF5, S100A12, ITPRIP, HBB, PLBD1, FUT4, NBEAL2, CLEC4D, RNASE2, AP5B1, EMB, CCDC88B, FOSL2, MS4A3, CHI3L1, CYP4F3, MCL1, NTNG2, PRG3, DYSF,
VSTM1, GRK2, PRAM1, SRGN, AZU1, CSRNP1, S100A9, CYBB, FCN1, MYO15B, ARG1, ALOX5, GCA, PRRT4, RGL4, B4GALT5, MCEMP1, HBA1, IRS2, LYZ, ABCA7, FMNL1, FGR, STOM, NLRC4,
ARAP1, GFAP, SERPINB10, HBA2, PLCB2, ZBTB7B, EHBP1L1, HBD, DENND3, TMEM170B, IL17RA, CEBPE, SIGLEC14, KLF13, BST1, SIGLEC5, ARRB2, PYGL, CIDEA, CD177, MTMR3, CEL, CEACAM3, GRK6, ATG2A,
TKT, MAPK14, DOK3, HLX, PADI2, GTPBP1, FABP3, IRAK3, NCF4, CLEC12A, MRTFA, ITGB2, SIRPB1, MYO9B, CFP, UNC13D, RASSF2, GLT1D1, TRIM10, NADK, FHIP1B, FES, CTSG, MICAL1, EPB42,
CSGALNACT2, IVNS1ABP, SEMA4A, CD5L, MAN2A2, PTPRE, MYO1F, MEF2D, MGAM, TRIB1, RIN3, MPO, PTK2B, LTA4H, EP300, CA1, ANKRD13D, FBRS, ARHGAP4, ULK1, OSCAR, PIK3CG, C1RL, MNDA, RELT,
SERTAD2, PFKFB3, ZSWIM8, PRKCD, STXBP2, NFAM1, TYK2, ELF4, SUN2, ATG16L2, SEC14L1, HRH2, GMIP, SYK, PIGQ, WDTC1, RASGRP4, RAB27A, P2RY13, TLE3, MAOB, AMPD3, TMEM63A, DOCK2, FOSB,
MED13L, CLTCL1, MAPKAPK2, ATP2A3, GNAI2, AMPD2, TCIRG1, CA6, MYH9, FOLR3, TLN1, ELANE, EPX, LILRA3, FLOT2, SLC22A15, STAT3, SPI1, SOSTDC1, MXD1, CAT, SNX18, RBM38, MEGF9, GFI1,
C5AR1, PARVG, STAC2, CORO1A, CEACAM1, KEL, SLC9A8, OR6N1, STX11, WAS, DENND4B, ARHGEF1, ALAD, GRN, DNM2, SBNO2, LAPTM5, LCP1, ANXA3, PSTPIP1, PPP1R15A, ARHGAP30, CR1, NATD1, ADAM8,
RFLNB, CLDN8, SH3BP2, TLR4, LCN2, EFHD1, NFKBIZ, LILRA2, LRP10, LILRB2, H1-0, NAMPT, CIC, LTB4R, ATP8B4, ELL, MID1IP1, ZYX, SMCR8, PLEKHO2, MBD6, MAP3K3, TNFSF13, TGOLN2, APAF1,
PGD, SERPINB1, THEMIS2, NCF2, KLF6, S100P, PER1, CPNE2, OR6K3, EFHD2, NFIL3, TFDP1, PIWIL4, SIPA1, FAM187A, ATXN1L, GPR160, UBN1, HIPK1, SRRM2, ATP2C2, LENG8, LILRB3, SIRPA, ADGRE5,
MYADM, AZGP1, KDM2A, RGL2, VASP, IRF2BP2, PNPLA6, PIK3CD, ICAM3, KMT2D, SLC75A1, NCF1B, RANBP10, RCOR1, SF1, CRACR2B, PBX2, JDP2, KCNQ1, NLRP3, STAT5B, MAN2B1, PLEKHM1P1, PLEKHM1, TFE3

Transcription factor: LTF (lactotransferrin)
